Phenotype: abnormal head morphology
Species: Mus musculus
Database: Mouse Genome Informatics, Mammalian Phenotype annotations of single-gene genotypes
Description: any structural anomaly of the portion of the body containing the brain and organs of sight, hearing, taste, and smell
Identifier: MP:0000432
Parent terms: is a growth/size/body region phenotype
Child terms with annotated genes: abnormal outer ear morphology (150); abnormal facial morphology (1128); acephaly (6); abnormal head shape (137); abnormal head size (147); abnormal head development (62); abnormal scalp morphology (2); abnormal head skin morphology (46)
Further genes annotated only to more specific terms: 1277

Genes whose perturbation gives this phenotype (82):
- Aars1 (alanyl-tRNA synthetase 1): Aars1<em1(IMPC)Bay>/Aars1<+>
- Akap17b (A kinase anchor protein 17B): Akap17b<Gt(RRI131)Byg>/Y
- Akap9 (A kinase anchor protein 9): Akap9<tm1a(KOMP)Wtsi>/Akap9<+>
- Ap5z1 (adaptor-related protein complex 5, zeta 1 subunit): Ap5z1<tm1(KOMP)Wtsi>/Ap5z1<tm1(KOMP)Wtsi>
- Appbp2 (amyloid beta precursor protein binding protein 2): Appbp2<em1(IMPC)J>/Appbp2<+>
- Arid3b (AT-rich interaction domain 3B): Arid3b<tm1Take>/Arid3b<tm1Take> PMID:16530748
- Babam1 (BRISC and BRCA1 A complex member 1): Babam1<em1(IMPC)Ccpcz>/Babam1<em1(IMPC)Ccpcz>
- Bcas3 (BCAS3 microtubule associated cell migration factor): Bcas3<tm1.1Msin>/Bcas3<tm1.1Msin> PMID:29618843
- Braf (B-Raf proto-oncogene, serine/threonine kinase): Braf<tm1Zim>/Braf<tm1Zim> PMID:9207797
- C7 (complement component 7): C7<em1(IMPC)J>/C7<em1(IMPC)J>
- Ccno (cyclin O): Ccno<tm1b(EUCOMM)Wtsi>/Ccno<tm1b(EUCOMM)Wtsi> PMID:25712475
- Cdk5rap2 (CDK5 regulatory subunit associated protein 2): Cdk5rap2<tm1a(EUCOMM)Wtsi>/Cdk5rap2<tm1a(EUCOMM)Wtsi>
- Cep135 (centrosomal protein 135): Cep135<em1(IMPC)J>/Cep135<+>
- Chuk (conserved helix-loop-helix ubiquitous kinase): Chuk<tm1.1Mpa>/Chuk<tm1.1Mpa> PMID:17351639
- Clcn7 (chloride channel, voltage-sensitive 7): Clcn7<tm1Tjj>/Clcn7<tm1Tjj> PMID:11207362; Clcn7<tm2Tjj>/Clcn7<tm2Tjj> PMID:11207362
- Col2a1 (collagen, type II, alpha 1): Col2a1<tm1.1Ksec>/Col2a1<tm1.1Ksec> PMID:20730911; Col2a1<tm1.1Ksec>/Col2a1<+> PMID:20730911
- Cpap (centrosome assembly and centriole elongation protein): Cpap<tm1a(EUCOMM)Wtsi>/Cpap<tm1a(EUCOMM)Wtsi>
- Crcp (calcitonin gene-related peptide-receptor component protein): Crcp<em1(IMPC)J>/Crcp<+>
- Ctnnb1 (catenin beta 1): Ctnnb1<Bfc>/Ctnnb1<+> PMID:21228006; Ctnnb1<tm1.2Wvv>/Ctnnb1<tm1.2Wvv> PMID:21307168
- Ctnnbip1 (catenin beta interacting protein 1): Ctnnbip1<tm1Taki>/Ctnnbip1<tm1Taki> PMID:15148409
- Ctsa (cathepsin A): Ctsa<tm2b(EUCOMM)Hmgu>/Ctsa<tm2b(EUCOMM)Hmgu>
- Dbf (doublefoot): Dbf/Dbf PMID:9062079
- Disp1 (dispatched RND transporter family member 1): Disp1<icb>/Disp1<tm1Amc> PMID:15269168
- Dlg5 (discs large MAGUK scaffold protein 5): Dlg5<tm1Vv>/Dlg5<tm1Vv> PMID:17765678
- dmpy (dumpy): dmpy/dmpy PMID:7328306
- Dnah5 (dynein, axonemal, heavy chain 5): Dnah5<hlb612>/Dnah5<hlb612> PMID:18037990
- Dnase1l2 (deoxyribonuclease 1-like 2): Dnase1l2<tm1.1(KOMP)Wtsi>/Dnase1l2<tm1.1(KOMP)Wtsi>
- Duoxa2 (dual oxidase maturation factor 2): Duoxa2<tm1b(KOMP)Wtsi>/Duoxa2<tm1b(KOMP)Wtsi>
- E2f3 (E2F transcription factor 3): E2f3<tm1b(KOMP)Wtsi>/E2f3<+>
- f: f/f PMID:17246696
- Fgfr2 (fibroblast growth factor receptor 2): Fgfr2<tm3.1Lni>/Fgfr2<tm3.1Lni> PMID:12135917
- flanka: flanka/flanka PMID:21559415
- Foxq1 (forkhead box Q1): Foxq1<tm1Wen>/Foxq1<tm1Wen> PMID:18544931
- Frem2 (Fras1 related extracellular matrix protein 2): Frem2<my-F11>/Frem2<my-F11> PMID:16087869
- G6pdx (glucose-6-phosphate dehydrogenase X-linked): G6pdx<tm1Luz>/Y PMID:12169625
- Gcn1 (GCN1 activator of EIF2AK4): Gcn1<em2Itohk>/Gcn1<em2Itohk> PMID:32324833
- Gpr176 (G protein-coupled receptor 176): Gpr176<tm1b(EUCOMM)Hmgu>/Gpr176<tm1b(EUCOMM)Hmgu>
- Gy (gyro deletion region): Gy/Y PMID:3460077
- Hira (histone cell cycle regulator): Hira<tm1Pjs>/Hira<tm1Pjs> PMID:11884616
- Hoxa1 (homeobox A1): Hoxa1<tm1Mrc>/Hoxa1<tm1Mrc> PMID:1346922
- Htt (huntingtin): Htt<tm1Mem>/Htt<tm7Mem> PMID:9398841
- hy1 (hydrocephalus 1): hy1/hy1 PMID:16577489
- Ift122 (intraflagellar transport 122): Mbd4/Ift122<tm1Abc>/Mbd4/Ift122<tm1Abc> PMID:19000668
- Itgb1 (integrin beta 1 (fibronectin receptor beta)): Itgb1<tm2Son>/Itgb1<tm2Son> PMID:9553049; Itgb1<tm2Son>/Itgb1<tm2Son> PMID:12620989
- Kif20b (kinesin family member 20B): Kif20b<33cex>/Kif20b<magoo> PMID:24173802
- Klhdc2 (kelch domain containing 2): Klhdc2<tm1b(EUCOMM)Hmgu>/Klhdc2<+>
- Kmt2b (lysine (K)-specific methyltransferase 2B): Kmt2b<Gena263>/Kmt2b<Gena263> PMID:23826075
- Lama5 (laminin, alpha 5): Lama5<Gt1Jhm>/Lama5<Gt1Jhm> PMID:16365040
- Lipt2 (lipoyl(octanoyl) transferase 2 (putative)): Lipt2<em1(IMPC)Bay>/Lipt2<+>
- Lrp6 (low density lipoprotein receptor-related protein 6): Lrp6<Gw>/Lrp6<+> PMID:21228006; Lrp6<Gw>/Lrp6<Gw> PMID:21228006
- Mapk7 (mitogen-activated protein kinase 7): Mapk7<tm1Jsca>/Mapk7<tm1Jsca> PMID:14675480
- Maz (MYC-associated zinc finger protein (purine-binding transcription factor)): Maz<em1(IMPC)Ics>/Maz<+>
- Mbd4 (methyl-CpG binding domain protein 4): Mbd4/Ift122<tm1Abc>/Mbd4/Ift122<tm1Abc> PMID:19000668
- Mettl23 (methyltransferase like 23): Mettl23<em1(IMPC)Hmgu>/Mettl23<em1(IMPC)Hmgu>
- Mettl5 (methyltransferase 5, N6-adenosine): Mettl5<em1(IMPC)Hmgu>/Mettl5<em1(IMPC)Hmgu>
- mn (miniature): mn/mn
- Morc2a (microrchidia 2A): Morc2a<em1(IMPC)Wtsi>/Morc2a<em1(IMPC)Wtsi>
- Mthfd1l (methylenetetrahydrofolate dehydrogenase (NADP+ dependent) 1-like): Mthfd1l<tm1b(EUCOMM)Wtsi>/Mthfd1l<tm1b(EUCOMM)Wtsi> PMID:23267094
- Nipbl (NIPBL cohesin loading factor): Nipbl<Gt(RRS564)Byg>/Nipbl<+> PMID:19763162
- Nog (noggin): Nog<tm1Amc>/Nog<tm1Amc> PMID:17359964
- Npr2 (natriuretic peptide receptor 2): Npr2<em1(IMPC)H>/Npr2<em1(IMPC)H>
- Otx2 (orthodenticle homeobox 2): Otx2<tm3(otd)Asim>/Otx2<tm3(otd)Asim> PMID:11731460; Otx2<tm5(OTX2)Asim>/Otx2<tm5(OTX2)Asim> PMID:11731460; Otx2<tm10Asim>/Otx2<tm10Asim> PMID:19615442; 2 more
- Park7 (Parkinson disease (autosomal recessive, early onset) 7): Park7<em1(IMPC)H>/Park7<em1(IMPC)H>
- Plag1 (pleiomorphic adenoma gene 1): Plag1<em1(IMPC)Hmgu>/Plag1<em1(IMPC)Hmgu>
- Ptch1 (patched 1): Ptch1<dl>/Ptch1<dl> PMID:23897749; Ptch1<dl>/Ptch1<tm1Zim> PMID:23897749
- Pthlh (parathyroid hormone-like peptide): Pthlh<tm1a(KOMP)Wtsi>/Pthlh<+>
- Ptk2 (PTK2 protein tyrosine kinase 2): Ptk2<tm1.1Itl>/Ptk2<tm1.1Itl> PMID:20442405
- Rab36 (RAB36, member RAS oncogene family): Rab36<tm1b(KOMP)Wtsi>/Rab36<tm1b(KOMP)Wtsi>
- Rnf168 (ring finger protein 168): Rnf168<tm2b(EUCOMM)Hmgu>/Rnf168<tm2b(EUCOMM)Hmgu>
- Sfn (stratifin): Sfn<Er>/Sfn<Er> PMID:6643653
- Sirt1 (sirtuin 1): Sirt1<tm1.1Cxd>/Sirt1<tm1.1Cxd> PMID:18835033
- Slc39a4 (solute carrier family 39 (zinc transporter), member 4): Slc39a4<tm1Gka>/Slc39a4<+> PMID:17483098
- Spred1 (sprouty protein with EVH-1 domain 1, related sequence): Spred1<em1(IMPC)Ccpcz>/Spred1<em1(IMPC)Ccpcz>
- Tfap2a (transcription factor AP-2, alpha): Tfap2a<tm1Will>/Tfap2a<tm1Will> PMID:8622766
- Tns3 (tensin 3): Tns3<em1(IMPC)Bay>/Tns3<+>
- Trabd2b (TraB domain containing 2B): Trabd2b<em2(IMPC)Ccpcz>/Trabd2b<em2(IMPC)Ccpcz>
- Tulp3 (TUB like protein 3): Tulp3<hhkr>/Tulp3<+> PMID:19223390
- Twist2 (twist basic helix-loop-helix transcription factor 2): Twist2<tm1(cre)Dor>/Twist2<tm1(cre)Dor> PMID:20691403
- Twsg1 (twisted gastrulation BMP signaling modulator 1): Twsg1<tm1.1Mboc>/Twsg1<tm1.1Mboc> PMID:15013800
- Vdr (vitamin D (1,25-dihydroxyvitamin D3) receptor): Vdr<em1(IMPC)Hmgu>/Vdr<em1(IMPC)Hmgu>
- Zic3 (zinc finger protein of the cerebellum 3): Zic3<tm1Bca>/Y PMID:23184148; Zic3<tm1Bca>/Zic3<tm1Bca> PMID:23184148
- Zmynd10 (zinc finger, MYND domain containing 10): Zmynd10<tm1(KOMP)Wtsi>/Zmynd10<tm1(KOMP)Wtsi> PMID:29601588
